Organism: Homo sapiens
Source: Human Phenotype Ontology gene annotations

Genes with this phenotype in their diseases (5):
- ADAMTS3 (ADAM metallopeptidase with thrombospondin type 1 motif 3): Hennekam syndrome (ORPHA:2136, occasional)
- CCBE1 (collagen and calcium binding EGF domains 1): Hennekam syndrome (ORPHA:2136, occasional); Hennekam lymphangiectasia-lymphedema syndrome 1 (OMIM:235510, 6/7)
- FAT4 (FAT atypical cadherin 4): Hennekam lymphangiectasia-lymphedema syndrome 2 (OMIM:616006); Hennekam syndrome (ORPHA:2136, occasional)
- FOXF1 (forkhead box F1): alveolar capillary dysplasia with misalignment of pulmonary veins (OMIM:265380, 1/14)
- SOX18 (SRY-box transcription factor 18): hypotrichosis-lymphedema-telangiectasia-renal defect syndrome (OMIM:137940)

Phenotype: Pulmonary lymphangiectasia
Abnormal dilatation of the pulmonary lymphatic vessels. Lymphatic fluid in the lung is derived from normal leakage of fluid out of the blood capillaries in the lung. In pulmonary lymphangiectasia, the pulmonary lymphatics are not properly connected and become dilated with fluid.
Identifier: HP:0006521
Synonyms: Pulmonary lymphangiectasis
Parent terms: is a Abnormal pulmonary lymphatics; is a Lymphangiectasis
